# GMP biosynthetic process

Organism: Schizosaccharomyces pombe
Source: Gene Ontology annotations
Aspect: biological process
Evidence codes: IBA biological aspect of ancestor; IEA electronic annotation; ISS sequence or structural similarity

The chemical reactions and pathways resulting in the formation of GMP, guanosine monophosphate.

Genes annotated directly (3):
- gua1 (IMP dehydrogenase Gua1): involved in, IEA
- gua2 (GMP synthase Gua2): involved in, IEA; ISS; IBA
- ura1 (bifunctional carbamoyl-phosphate synthase/aspartate carbamoyltransferase Ura1): involved in, IEA

Further genes annotated to more specific terms (1):
hpt1

Identifier: GO:0006177
Synonyms: GMP anabolism; GMP biosynthesis; GMP formation; GMP synthesis
Parent terms: is a purine ribonucleotide biosynthetic process; is a purine ribonucleoside monophosphate biosynthetic process; is a GMP metabolic process
Child terms with annotated genes: GMP salvage (2)
